Set: GOBP_REGULATION_OF_BILE_ACID_SECRETION
Species: Mus musculus
Database: MSigDB 2026.2.Mm, GO biological process
Description: regulation of bile acid secretion
Exact source: GO:0120188

Members (7):
- Abcb11 (ATP-binding cassette, sub-family B member 11)
- Ces1a (carboxylesterase 1A)
- Ces1e (carboxylesterase 1E)
- Ces1f (carboxylesterase 1F)
- Ces1g (carboxylesterase 1G)
- Cldn2 (claudin 2)
- Tnf (tumor necrosis factor)
